# positive regulation of helicase activity (GO:0051096)

Organism: Homo sapiens
Source: miEAA, GO Annotations indirect mature

microRNAs (174):
hsa-miR-383-5p, hsa-miR-3182, hsa-miR-520b-3p, hsa-miR-6876-5p, hsa-miR-6852-5p, hsa-miR-186-3p, hsa-miR-4659b-3p, hsa-miR-1287-3p, hsa-miR-892a, hsa-miR-300, hsa-let-7a-5p, hsa-miR-23b-3p, hsa-miR-7111-3p, hsa-miR-8087, hsa-miR-609, hsa-miR-519d-3p, hsa-miR-526b-3p, hsa-miR-186-5p, hsa-miR-20a-5p, hsa-miR-6872-3p, hsa-miR-150-5p, hsa-miR-561-3p, hsa-miR-302b-3p, hsa-miR-632, hsa-miR-372-3p,
hsa-let-7b-3p, hsa-miR-101-3p, hsa-miR-7107-5p, hsa-miR-4735-5p, hsa-let-7f-1-3p, hsa-miR-326, hsa-miR-98-3p, hsa-miR-4458, hsa-miR-21-5p, hsa-miR-520a-3p, hsa-miR-6835-3p, hsa-let-7f-5p, hsa-miR-4288, hsa-miR-1224-3p, hsa-miR-603, hsa-miR-7-5p, hsa-miR-548e-5p, hsa-miR-134-5p, hsa-miR-6783-3p, hsa-miR-6820-3p, hsa-miR-7515, hsa-miR-98-5p, hsa-miR-520d-3p, hsa-miR-511-3p, hsa-miR-106a-5p,
hsa-miR-20b-5p, hsa-miR-7161-5p, hsa-miR-5700, hsa-miR-26a-5p, hsa-miR-6888-3p, hsa-miR-877-3p, hsa-miR-155-5p, hsa-miR-8066, hsa-miR-23b-5p, hsa-miR-3163, hsa-miR-3179, hsa-miR-18a-3p, hsa-miR-23a-5p, hsa-miR-4659a-3p, hsa-miR-6755-3p, hsa-miR-1-3p, hsa-miR-193b-3p, hsa-miR-520e-3p, hsa-miR-93-5p, hsa-miR-302e, hsa-miR-302c-3p, hsa-miR-3159, hsa-miR-1185-1-3p, hsa-miR-1234-3p, hsa-miR-324-5p,
hsa-miR-4775, hsa-miR-6809-3p, hsa-miR-223-5p, hsa-miR-4742-3p, hsa-miR-302d-3p, hsa-miR-6833-3p, hsa-miR-4762-5p, hsa-miR-216b-3p, hsa-miR-4500, hsa-miR-520g-3p, hsa-miR-15a-5p, hsa-miR-4635, hsa-miR-16-5p, hsa-let-7a-3p, hsa-miR-5187-3p, hsa-let-7i-5p, hsa-miR-6804-5p, hsa-let-7g-5p, hsa-miR-197-3p, hsa-miR-5694, hsa-miR-3941, hsa-miR-1250-3p, hsa-miR-3149, hsa-miR-449b-3p, hsa-miR-4753-3p,
hsa-let-7f-2-3p, hsa-miR-324-3p, hsa-miR-92b-3p, hsa-miR-484, hsa-miR-3164, hsa-miR-4999-3p, hsa-miR-362-3p, hsa-miR-153-5p, hsa-miR-4476, hsa-miR-8065, hsa-miR-548at-5p, hsa-miR-520h, hsa-miR-4257, hsa-miR-8068, hsa-let-7b-5p, hsa-miR-590-3p, hsa-miR-296-3p, hsa-miR-145-5p, hsa-miR-7849-3p, hsa-miR-4427, hsa-miR-1185-2-3p, hsa-miR-4680-3p, hsa-miR-6742-3p, hsa-miR-373-3p, hsa-miR-4318,
hsa-miR-190a-3p, hsa-let-7e-5p, hsa-miR-4743-3p, hsa-miR-1343-3p, hsa-miR-345-5p, hsa-miR-92a-3p, hsa-miR-6867-5p, hsa-miR-183-5p, hsa-miR-5590-3p, hsa-miR-106b-5p, hsa-miR-4475, hsa-miR-498-5p, hsa-miR-410-3p, hsa-miR-409-3p, hsa-miR-4768-5p, hsa-miR-17-5p, hsa-miR-3686, hsa-miR-4693-5p, hsa-miR-1913, hsa-miR-939-3p, hsa-let-7d-5p, hsa-miR-1231, hsa-miR-329-3p, hsa-miR-8485, hsa-miR-4789-5p,
hsa-miR-520c-3p, hsa-miR-586, hsa-miR-6864-5p, hsa-miR-302a-3p, hsa-miR-548u, hsa-miR-6077, hsa-miR-142-5p, hsa-miR-6787-3p, hsa-miR-3120-5p, hsa-miR-33a-3p, hsa-miR-381-3p, hsa-miR-5011-5p, hsa-let-7c-5p, hsa-miR-6126, hsa-miR-1277-5p, hsa-miR-1246, hsa-miR-4501, hsa-miR-4666a-3p, hsa-miR-192-5p, hsa-miR-615-3p, hsa-miR-3118, hsa-miR-215-5p, hsa-miR-196b-5p, hsa-miR-4457
